Intellectual disability (part 2 of 6)
Homo sapiens, Human Phenotype Ontology gene annotations

The term intellectual disability or intellectual developmental disorder is used to describe significantly sub-average intellectual and adaptive functioning based on clinical assessment and as measured by individually administered, appropriately normed, standardized and validated tests of intellectual functioning and adaptive behavior, with onset during the developmental period from infancy through adolescence.

Identifier: HP:0001249
Synonyms: Mental deficiency; Mental retardation; Mental retardation, nonspecific; Mental-retardation; Nonprogressive intellectual disability; Nonprogressive mental retardation
Parent terms: is a Abnormality of mental function; is a Neurodevelopmental abnormality
Child terms with annotated genes: Mild intellectual disability (409); Profound intellectual disability (117); Moderate intellectual disability (213); Borderline intellectual disability (31); Severe intellectual disability (414)
Further genes annotated only to more specific terms: 374

Genes with this phenotype in their diseases, continued:
- KCNQ2: KCNQ2-related developmental and epileptic encephalopathy (ORPHA:439218, obligate); developmental and epileptic encephalopathy, 7 (OMIM:613720)
- BRCA2: Fanconi anemia (ORPHA:84, frequent)
- DOHH: neurodevelopmental disorder with microcephaly, cerebral atrophy, and visual impairment (OMIM:620066)
- UBAP2L: neurodevelopmental disorder with impaired language, behavioral abnormalities, and dysmorphic facies (OMIM:620494, 16/20)
- BBS5: Bardet-Biedl syndrome (ORPHA:110, occasional)
- HADH: hyperinsulinemic hypoglycemia, familial, 4 (OMIM:609975)
- GNAI1: neurodevelopmental disorder with hypotonia, impaired speech, and behavioral abnormalities (OMIM:619854, 20/20)
- NCF1: Williams syndrome (ORPHA:904, very frequent)
- TSHR: familial hyperthyroidism due to mutations in TSH receptor (OMIM:609152, 1/1)
- PC: pyruvate carboxylase deficiency disease (OMIM:266150)
- PSEN1: Early-onset autosomal dominant Alzheimer disease (ORPHA:1020, occasional)
- MAU2 (MAU2 sister chromatid cohesion factor): Cornelia de Lange syndrome (ORPHA:199, very frequent)
- SGSH: mucopolysaccharidosis type 3A (OMIM:252900)
- HNRNPA1: Inclusion body myopathy with Paget disease of bone and frontotemporal dementia (ORPHA:52430, occasional)
- IGBP1: Corpus callosum agenesis-intellectual disability-coloboma-micrognathia syndrome (ORPHA:52055, very frequent); corpus callosum, agenesis of, with impaired intellectual development, ocular coloboma, and micrognathia (OMIM:300472, 2/2)
- SORL1: Early-onset autosomal dominant Alzheimer disease (ORPHA:1020, occasional)
- ACD: Hoyeraal-Hreidarsson syndrome (ORPHA:3322, very frequent)
- SHOC2: Noonan syndrome-like disorder with loose anagen hair (ORPHA:2701, occasional); Noonan syndrome-like disorder with loose anagen hair 1 (OMIM:607721, 27/32)
- SMS: intellectual developmental disorder, X-linked, syndromic, Snyder-Robinson type (OMIM:309583, 2/2)
- GLI1: Ellis-Van Creveld syndrome (ORPHA:289, occasional)
- ESS2: velocardiofacial syndrome (OMIM:192430, 31/38)
- TP53RK: Galloway-Mowat syndrome 4 (OMIM:617730, 1/4)
- FGFR1: Septo-optic dysplasia spectrum (ORPHA:3157, occasional); Encephalocraniocutaneous lipomatosis (ORPHA:2396, very frequent); Semilobar holoprosencephaly (ORPHA:220386, frequent); 5 more
- H1-4: Rahman syndrome (OMIM:617537, 4/4)
- PNKP: Early infantile developmental and epileptic encephalopathy (ORPHA:1934, very frequent)
- CDH2: agenesis of corpus callosum, cardiac, ocular, and genital syndrome (OMIM:618929, 4/8)
- TOMM40: Early-onset autosomal dominant Alzheimer disease (ORPHA:1020, occasional)
- MKRN3: Prader-Willi syndrome (OMIM:176270, 12/12)
- CDCA7: immunodeficiency-centromeric instability-facial anomalies syndrome 3 (OMIM:616910, 2/5); ICF syndrome (ORPHA:2268, frequent)
- ACOX1 (acyl-CoA oxidase 1): peroxisomal acyl-CoA oxidase deficiency (OMIM:264470)
- ELP2: intellectual developmental disorder, autosomal recessive 58 (OMIM:617270, 2/2)
- LETM1: neurodegeneration, childhood-onset, with multisystem involvement due to mitochondrial dysfunction (OMIM:620089, 7/8)
- DOCK7: Early-onset epileptic encephalopathy-cortical blindness-intellectual disability-facial dysmorphism syndrome (ORPHA:411986, frequent)
- TRAIP: Seckel syndrome (ORPHA:808, very frequent)
- RAB11B: neurodevelopmental disorder with ataxic gait, absent speech, and decreased cortical white matter (OMIM:617807, 5/5)
- LFNG: Autosomal recessive spondylocostal dysostosis (ORPHA:2311, occasional)
- AVPR2: diabetes insipidus, nephrogenic, X-linked (OMIM:304800)
- TUBB: skin creases, congenital symmetric circumferential, 1 (OMIM:156610, 3/3); Multiple benign circumferential skin creases on limbs (ORPHA:2505, occasional)
- PORCN: focal dermal hypoplasia (OMIM:305600); Focal dermal hypoplasia (ORPHA:2092, frequent)
- AKT3: megalencephaly-polymicrogyria-polydactyly-hydrocephalus syndrome 2 (OMIM:615937)
- ARNT2: Septo-optic dysplasia spectrum (ORPHA:3157, occasional)
- GRIN2A: Rolandic epilepsy-speech dyspraxia syndrome (ORPHA:163721, frequent); Developmental and epileptic encephalopathy with spike-wave activation in sleep (ORPHA:725, frequent); epilepsy, focal, with speech disorder and with or without impaired intellectual development (OMIM:245570, 9/44)
- MDGA2: Non-specific early-onset epileptic encephalopathy (ORPHA:442835, frequent); developmental and epileptic encephalopathy 122 (OMIM:621608, 1/1)
- IGF1: Growth delay due to insulin-like growth factor type 1 deficiency (ORPHA:73272, very frequent); growth delay due to insulin-like growth factor type 1 deficiency (OMIM:608747, 1/1)
- YWHAZ: Popov-Chang syndrome (OMIM:618428, 4/4)
- HSPG2: Schwartz-Jampel syndrome (ORPHA:800, very frequent); 1p36 deletion syndrome (ORPHA:1606, very frequent); Schwartz-Jampel syndrome type 1 (OMIM:255800)
- PIGV: hyperphosphatasia with impaired intellectual development syndrome 1 (OMIM:239300, 7/7); Hyperphosphatasia-intellectual disability syndrome (ORPHA:247262, frequent)
- TRRAP: developmental delay with or without dysmorphic facies and autism (OMIM:618454, 17/20)
- ARHGAP31: Adams-Oliver syndrome (ORPHA:974, occasional); Adams-Oliver syndrome 1 (OMIM:100300)
- PIGC: glycosylphosphatidylinositol biosynthesis defect 16 (OMIM:617816, 3/3)
- ITPR3: immunodeficiency 133 (OMIM:621254, 1/4)
- HS2ST1: neurofacioskeletal syndrome with or without renal agenesis (OMIM:619194, 2/2)
- WFS1: Wolfram syndrome (ORPHA:3463, occasional); Wolfram syndrome 1 (OMIM:222300, 2/20)
- WNK3: Prieto syndrome (OMIM:309610)
- TTC5: neurodevelopmental disorder with cerebral atrophy and variable facial dysmorphism (OMIM:619244, 10/10)
- HIRA: 22q11.2 deletion syndrome (ORPHA:567, occasional)
- SCN1B: Early infantile developmental and epileptic encephalopathy (ORPHA:1934, very frequent)
- PIGB: acrofrontofacionasal dysostosis 1 (OMIM:201180, obligate)
- SLC13A1: hyposulfatemia with skeletal dysplasia (OMIM:621654, 1/1)
- FGF8: Septopreoptic holoprosencephaly (ORPHA:280195, frequent); Semilobar holoprosencephaly (ORPHA:220386, frequent); Microform holoprosencephaly (ORPHA:280200, frequent); 3 more
- SCN3A: Non-specific early-onset epileptic encephalopathy (ORPHA:442835, frequent); Familial focal epilepsy with variable foci (ORPHA:98820, occasional)
- PUS1: myopathy, lactic acidosis, and sideroblastic anemia 1 (OMIM:600462, 1/2); Mitochondrial myopathy and sideroblastic anemia (ORPHA:2598, frequent)
- KYNU: Hydroxykynureninuria (ORPHA:79155, frequent)
- DYRK1A: Intellectual disability syndrome due to a DYRK1A point mutation (ORPHA:464311, very frequent); DYRK1A-related intellectual disability syndrome due to 21q22.13q22.2 microdeletion (ORPHA:268261, very frequent)
- TMEM138: Joubert syndrome with oculorenal defect (ORPHA:2318, very frequent)
- TSHB: isolated thyroid-stimulating hormone deficiency (OMIM:275100)
- TYMP: Mitochondrial neurogastrointestinal encephalomyopathy (ORPHA:298, occasional); mitochondrial DNA depletion syndrome 1 (OMIM:603041, 1/35)
- TNFRSF11A: Dysosteosclerosis (ORPHA:1782, very frequent)
- PRDX1 (peroxiredoxin 1): methylmalonic aciduria and homocystinuria type cblC (OMIM:277400)
- DPYSL5: 3C syndrome (ORPHA:7, very frequent)
- CLIP2: Williams syndrome (ORPHA:904, very frequent)
- HECW2: neurodevelopmental disorder with hypotonia, seizures, and absent language (OMIM:617268, 4/4)
- UFD1: 22q11.2 deletion syndrome (ORPHA:567, occasional)
- UFSP2: Non-specific early-onset epileptic encephalopathy (ORPHA:442835, frequent); developmental and epileptic encephalopathy 106 (OMIM:620028, 8/8)
- BBS10: Bardet-Biedl syndrome (ORPHA:110, occasional)
- YEATS2 (YEATS domain containing 2): Familial adult myoclonic epilepsy (ORPHA:86814, occasional)
- JMJD1C: 22q11.2 deletion syndrome (ORPHA:567, occasional)
- TMEM43: Autosomal dominant Emery-Dreifuss muscular dystrophy (ORPHA:98853)
- HNRNPK: Au-Kline syndrome (OMIM:616580)
- SCARB2 (scavenger receptor class B member 2): Progressive myoclonic epilepsy type 1 (ORPHA:308, occasional)
- GPI (glucose-6-phosphate isomerase): hemolytic anemia due to glucophosphate isomerase deficiency (OMIM:613470); Hemolytic anemia due to glucophosphate isomerase deficiency (ORPHA:712, occasional)
- PRKACB: Ellis-Van Creveld syndrome (ORPHA:289, occasional)
- AUTS2: Autism spectrum disorder due to AUTS2 deficiency (ORPHA:352490, very frequent); autism spectrum disorder due to AUTS2 deficiency (OMIM:615834, 22/23)
- NECTIN1: Cleft lip/palate-ectodermal dysplasia syndrome (ORPHA:3253, frequent)
- SLC1A2: Non-specific early-onset epileptic encephalopathy (ORPHA:442835, frequent)
- PIGN (phosphatidylinositol glycan anchor biosynthesis class N): Fryns syndrome (ORPHA:2059, very frequent); multiple congenital anomalies-hypotonia-seizures syndrome 1 (OMIM:614080)
- CDON: Septopreoptic holoprosencephaly (ORPHA:280195, frequent); Pituitary stalk interruption syndrome (ORPHA:95496, occasional); Semilobar holoprosencephaly (ORPHA:220386, frequent); 4 more
- MKS1: Joubert syndrome with ocular anomaly (ORPHA:220493, very frequent); Bardet-Biedl syndrome 13 (OMIM:615990, 3/3); Bardet-Biedl syndrome (ORPHA:110, occasional); 2 more
- KNSTRN: Combined immunodeficiency with facio-oculo-skeletal anomalies (ORPHA:221139, frequent)
- DYNC2LI1: Ellis-Van Creveld syndrome (ORPHA:289, occasional)
- TRAK1: Non-specific early-onset epileptic encephalopathy (ORPHA:442835, frequent)
- KDSR: Erythrokeratodermia variabilis (ORPHA:317, occasional)
- COX10: mitochondrial complex IV deficiency, nuclear type 1 (OMIM:220110)
- BUB1B: Mosaic variegated aneuploidy syndrome (ORPHA:1052, frequent)
- STIL: Septopreoptic holoprosencephaly (ORPHA:280195, frequent); Semilobar holoprosencephaly (ORPHA:220386, frequent); Midline interhemispheric variant of holoprosencephaly (ORPHA:93926, frequent); 3 more
- L1CAM: X-linked complicated corpus callosum dysgenesis (ORPHA:1497, very frequent); X-linked hydrocephalus with stenosis of the aqueduct of Sylvius (OMIM:307000, 5/5); MASA syndrome (ORPHA:2466, very frequent); 2 more
- PAH: phenylketonuria (OMIM:261600); Maternal phenylketonuria syndrome (ORPHA:2209, frequent)
- PRMT7 (protein arginine methyltransferase 7): Short stature-brachydactyly-obesity-global developmental delay syndrome (ORPHA:464288, very frequent); short stature-brachydactyly-obesity-global developmental delay syndrome (OMIM:617157)
- ZBTB20: Primrose syndrome (OMIM:259050, 5/8); Intellectual disability-cataracts-calcified pinnae-myopathy syndrome (ORPHA:3042, very frequent)
- SPRED2 (sprouty related EVH1 domain containing 2): Noonan syndrome (ORPHA:648, occasional)
- DAGLA: benign paroxysmal tonic upgaze of childhood with ataxia (OMIM:168885, 5/8)
- PHKG2: Glycogen storage disease due to liver phosphorylase kinase deficiency (ORPHA:264580, occasional)
- LAMB2: Synaptic congenital myasthenic syndrome (ORPHA:98915, occasional)
- EIF2S3 (eukaryotic translation initiation factor 2 subunit gamma): MEHMO syndrome (OMIM:300148)
- GAN: giant axonal neuropathy 1 (OMIM:256850, occasional); Giant axonal neuropathy (ORPHA:643, frequent)
- HADHA: Long chain 3-hydroxyacyl-CoA dehydrogenase deficiency (ORPHA:5, occasional)
- NFIX: Malan overgrowth syndrome (OMIM:614753, 5/5); Marshall-Smith syndrome (OMIM:602535, 16/16); Marshall-Smith syndrome (ORPHA:561, very frequent)
- COG6: Hypohidrosis-enamel hypoplasia-palmoplantar keratoderma-intellectual disability syndrome (ORPHA:363523, frequent); COG6-congenital disorder of glycosylation (OMIM:614576); Shaheen Syndrome (OMIM:615328)
- CEP57: Mosaic variegated aneuploidy syndrome (ORPHA:1052, frequent); mosaic variegated aneuploidy syndrome 2 (OMIM:614114, 1/1)
- PLK4: microcephaly and chorioretinopathy 2 (OMIM:616171, 7/7); Seckel syndrome (ORPHA:808, very frequent); Autosomal recessive chorioretinopathy-microcephaly syndrome (ORPHA:2518, frequent)
- ADSL: Adenylosuccinate lyase deficiency (ORPHA:46, very frequent); adenylosuccinate lyase deficiency (OMIM:103050)
- FOLR1: neurodegenerative syndrome due to cerebral folate transport deficiency (OMIM:613068)
- ZMIZ1: neurodevelopmental disorder with dysmorphic facies and distal skeletal anomalies (OMIM:618659, 19/19)
- FAM50A: Armfield syndrome (OMIM:300261)
- PRKACA: Ellis-Van Creveld syndrome (ORPHA:289, occasional)
- AGO1: neurodevelopmental disorder with language delay and behavioral abnormalities, with or without seizures (OMIM:620292, 1/1)
- CWF19L1: autosomal recessive spinocerebellar ataxia 17 (OMIM:616127, 2/2)
- TBCE: hypoparathyroidism-retardation-dysmorphism syndrome (OMIM:241410); Sanjad-Sakati syndrome (ORPHA:2323, very frequent); encephalopathy, progressive, with amyotrophy and optic atrophy (OMIM:617207, 6/6); 1 more
- SSR4: SSR4-CDG (ORPHA:370927, obligate); SSR4-congenital disorder of glycosylation (OMIM:300934, 9/9)
- KCNQ5: intellectual developmental disorder, autosomal dominant 46 (OMIM:617601, 4/4)
- CARS2: Combined oxidative phosphorylation defect type 27 (ORPHA:477774, frequent)
- PTBP1: STAD syndrome (OMIM:621495, 7/23)
- NOTCH3: autosomal recessive cerebral arteriopathy with subcortical infarcts and leukoencephalopathy 1 (OMIM:621295, 12/17); lateral meningocele syndrome (OMIM:130720, 1/5)
- GABBR1: neurodevelopmental disorder with language delay and variable cognitive abnormalities (OMIM:620502, 2/3)
- SUCLG1: Fatal infantile lactic acidosis with methylmalonic aciduria (ORPHA:17, frequent)
- CILK1: Juvenile myoclonic epilepsy (ORPHA:307)
- MARCHF6: Familial adult myoclonic epilepsy (ORPHA:86814, occasional)
- CLTRN: Hartnup disease (ORPHA:2116, occasional)
- KRT83: Monilethrix (ORPHA:573, occasional)
- PSMB8: proteasome-associated autoinflammatory syndrome 1 (OMIM:256040, 1/3)
- MTHFR: Homocystinuria due to methylene tetrahydrofolate reductase deficiency (ORPHA:395, occasional)
- NECAP1: Non-specific early-onset epileptic encephalopathy (ORPHA:442835, frequent)
- HERC2: Prader-Willi syndrome (OMIM:176270, 12/12); developmental delay with autism spectrum disorder and gait instability (OMIM:615516, 7/7)
- DLG4: intellectual developmental disorder 62 (OMIM:618793, 3/3)
- PIGW: hyperphosphatasia with intellectual disability syndrome 5 (OMIM:616025); Hyperphosphatasia-intellectual disability syndrome (ORPHA:247262, frequent)
- POLRMT: combined oxidative phosphorylation deficiency 55 (OMIM:619743, 3/8)
- MAGT1: congenital disorder of glycosylation Icc (OMIM:301031, 2/2)
- ARID1B: Coffin-Siris syndrome 1 (OMIM:135900)
- COPZ1 (coat protein complex I subunit zeta 1): severe congenital neutropenia 12 (OMIM:621439, 2/3)
- RPE65 (retinoid isomerohydrolase RPE65): Leber congenital amaurosis (ORPHA:65, occasional); Leber congenital amaurosis 2 (OMIM:204100, 2/13)
- AFF3: KINSSHIP syndrome (OMIM:619297, 18/18)
- PPP1R13L: arrhythmogenic cardiomyopathy with variable ectodermal abnormalities (OMIM:620519, 1/13)
- TDP2: Autosomal recessive cerebellar ataxia-epilepsy-intellectual disability syndrome due to TUD deficiency (ORPHA:404493, very frequent); spinocerebellar ataxia, autosomal recessive 23 (OMIM:616949)
- RMRP: anauxetic dysplasia 1 (OMIM:607095, 1/2)
- ERLIN2: spastic paraplegia 18b, autosomal recessive (OMIM:611225, 11/11); Autosomal spastic paraplegia type 18 (ORPHA:209951, very frequent)
- XPC: Xeroderma pigmentosum (ORPHA:910, very frequent)
- RORA: intellectual developmental disorder with or without epilepsy or cerebellar ataxia (OMIM:618060)
- STAC3: Bailey-Bloch congenital myopathy (OMIM:255995, occasional)
- PLCH1: Alobar holoprosencephaly (ORPHA:93925, frequent)
- GTF2H5: trichothiodystrophy 3, photosensitive (OMIM:616395, 3/3)
- COL4A1: brain small vessel disease 1 with or without ocular anomalies (OMIM:175780, 1/10); Walker-Warburg syndrome (ORPHA:899, very frequent)
- NTRK1: hereditary sensory and autonomic neuropathy type 4 (OMIM:256800, 4/4); Hereditary sensory and autonomic neuropathy type 4 (ORPHA:642, very frequent)
- TGFBR1 (transforming growth factor beta receptor 1): Loeys-Dietz syndrome 1 (OMIM:609192)
- L2HGDH: L-2-hydroxyglutaric aciduria (OMIM:236792, 5/5); L-2-hydroxyglutaric aciduria (ORPHA:79314, very frequent)
- PEX5 (peroxisomal biogenesis factor 5): peroxisome biogenesis disorder 2A (Zellweger) (OMIM:214110); peroxisome biogenesis disorder 2B (OMIM:202370)
- TP63: EEC syndrome (ORPHA:1896, occasional); ectrodactyly, ectodermal dysplasia, and cleft lip-palate syndrome 3 (OMIM:604292, 7%)
- NACC1 (nucleus accumbens associated 1): neurodevelopmental disorder with epilepsy, cataracts, feeding difficulties, and delayed brain myelination (OMIM:617393, 7/7)
- ACTL6B (actin like 6B): Non-specific early-onset epileptic encephalopathy (ORPHA:442835, frequent); developmental and epileptic encephalopathy, 76 (OMIM:618468, 11/11)
- ATP6V0C: epilepsy, early-onset, 3, with or without developmental delay (OMIM:620465, 2/2)
- DDX6: intellectual developmental disorder with impaired language and dysmorphic facies (OMIM:618653, 4/4)
- RTL1: Temple syndrome due to paternal 14q32.2 hypomethylation (ORPHA:254531, occasional); Temple syndrome due to paternal 14q32.2 microdeletion (ORPHA:254525, occasional); Temple syndrome due to maternal uniparental disomy of chromosome 14 (ORPHA:96184, frequent)
- APTX: coenzyme Q10 deficiency, primary, 1 (OMIM:607426)
- NIPA2: 15q11.2 microdeletion syndrome (ORPHA:261183, frequent)
- EHMT1 (euchromatic histone lysine methyltransferase 1): Kleefstra syndrome 1 (OMIM:610253, 112/125); Kleefstra syndrome due to a point mutation (ORPHA:261652, very frequent); Kleefstra syndrome due to 9q34 microdeletion (ORPHA:96147, very frequent)
- RRAS: Noonan syndrome (ORPHA:648, occasional)
- MMACHC (metabolism of cobalamin associated C): Methylmalonic acidemia with homocystinuria, type cblC (ORPHA:79282, very frequent); methylmalonic aciduria and homocystinuria type cblC (OMIM:277400)
- PMPCA: autosomal recessive spinocerebellar ataxia 2 (OMIM:213200, 15/17); Autosomal recessive cerebelloparenchymal disorder type 3 (ORPHA:1170, very frequent)
- CTBP1: hypotonia, ataxia, developmental delay, and tooth enamel defect syndrome (OMIM:617915, 3/4)
- SETD1A: neurodevelopmental disorder with speech impairment and dysmorphic facies (OMIM:619056, 5/6)
- PYCR2: PYCR2-related microcephaly-progressive leukoencephalopathy (ORPHA:481152, very frequent)
- MORC2: developmental delay, impaired growth, dysmorphic facies, and axonal neuropathy (OMIM:619090, 18/20); Autosomal dominant Charcot-Marie-Tooth disease type 2Z (ORPHA:466768, frequent)
- ITPR1: Aniridia-cerebellar ataxia-intellectual disability syndrome (ORPHA:1065, very frequent); spinocerebellar ataxia type 29 (OMIM:117360, 4/8); aniridia-cerebellar ataxia-intellectual disability syndrome (OMIM:206700, 3/4)
- GALT: classic galactosemia (OMIM:230400)
- GPC6: Autosomal recessive omodysplasia (ORPHA:93329, occasional)
- RPGRIP1: Leber congenital amaurosis (ORPHA:65, occasional)
- GAA: Glycogen storage disease due to acid maltase deficiency, infantile onset (ORPHA:308552, occasional)
- ATP8A2 (ATPase phospholipid transporting 8A2): cerebellar ataxia, impaired intellectual development, and dysequilibrium syndrome 4 (OMIM:615268, 4/4); Dysequilibrium syndrome (ORPHA:1766, very frequent)
- QRICH1: Ververi-Brady syndrome 1 (OMIM:617982, 3/3)
- ATP5F1A: mitochondrial complex V (ATP synthase) deficiency, nuclear type 4A (OMIM:620358, 1/3)
- TUBB4B: Leber congenital amaurosis (ORPHA:65, occasional)
- BBS2: Bardet-Biedl syndrome 2 (OMIM:615981, 14/14); Bardet-Biedl syndrome (ORPHA:110, occasional)
- CA8: Dysequilibrium syndrome (ORPHA:1766, very frequent)
- CKAP2L: Filippi syndrome (ORPHA:3255, very frequent); Filippi syndrome (OMIM:272440)
- CLCNKA: Bartter disease type 4B (OMIM:613090)
- NSUN2: intellectual developmental disorder, autosomal recessive 5 (OMIM:611091, 12/12)
- SLC16A2: Allan-Herndon-Dudley syndrome (ORPHA:59, very frequent); Allan-Herndon-Dudley syndrome (OMIM:300523)
- MAST1: mega-corpus-callosum syndrome with cerebellar hypoplasia and cortical malformations (OMIM:618273, 3/3)
- SLC6A5: Hereditary hyperekplexia (ORPHA:3197, occasional)
- LAMB1: cobblestone lissencephaly without muscular or ocular involvement (OMIM:615191, 4/4)
- CTH: Cystathioninuria (ORPHA:212, frequent)
- TMEM218: Isolated Joubert syndrome (ORPHA:475, very frequent)
- KIT (KIT proto-oncogene, receptor tyrosine kinase): Piebaldism (ORPHA:2884, occasional)
- NTRK2: obesity, hyperphagia, and developmental delay (OMIM:613886); Non-specific early-onset epileptic encephalopathy (ORPHA:442835, frequent)
- DHTKD1: 2-aminoadipic 2-oxoadipic aciduria (ORPHA:79154, occasional)
- SMG9: NEURODEVELOPMENTAL DISORDER WITH INTENTION TREMOR, PYRAMIDAL SIGNS, DYSPRAXIA, AND OCULAR ANOMALIES (OMIM:619995, 5/5)
- GMPPB: Congenital muscular dystrophy with intellectual disability (ORPHA:370968, very frequent); GMPPB-related limb-girdle muscular dystrophy R19 (ORPHA:363623, frequent); muscular dystrophy-dystroglycanopathy (congenital with brain and eye anomalies), type A14 (OMIM:615350, 7/8); 1 more
- ARCN1: short stature, rhizomelic, with microcephaly, micrognathia, and developmental delay (OMIM:617164)
- OGT (O-linked N-acetylglucosamine (GlcNAc) transferase): intellectual developmental disorder, X-linked 106 (OMIM:300997, 3/3)
- RAC1: intellectual developmental disorder, autosomal dominant 48 (OMIM:617751, 7/7); Microcephaly-corpus callosum and cerebellar vermis hypoplasia-facial dysmorphism-intellectual disability syndrome (ORPHA:500159, very frequent)
- CACNA2D1: Non-specific early-onset epileptic encephalopathy (ORPHA:442835, frequent)
- KDM6B (lysine demethylase 6B): neurodevelopmental disorder with coarse facies and mild distal skeletal abnormalities (OMIM:618505, 15/22)
- NLRP3: CINCA syndrome (ORPHA:1451, occasional)
- TIAM1: neurodevelopmental disorder with language delay and seizures (OMIM:619908, 4/4)
- UFM1: leukodystrophy, hypomyelinating, 14 (OMIM:617899)
- ATP7A: Menkes disease (ORPHA:565, frequent); Occipital horn syndrome (ORPHA:198, very frequent); Menkes disease (OMIM:309400)
- UBE3A: Angelman syndrome (OMIM:105830); 15q11q13 microduplication syndrome (ORPHA:238446, very frequent); Angelman syndrome due to paternal uniparental disomy of chromosome 15 (ORPHA:98795, frequent)
- GP1BB: 22q11.2 deletion syndrome (ORPHA:567, occasional)
- KLHL15: intellectual developmental disorder, X-linked 103 (OMIM:300982, 8/8)
- SMC1A (structural maintenance of chromosomes 1A): Semilobar holoprosencephaly (ORPHA:220386, frequent); Cornelia de Lange syndrome 2 (OMIM:300590); Cornelia de Lange syndrome (ORPHA:199, very frequent); 1 more
- INS: Isolated permanent neonatal diabetes mellitus (ORPHA:99885, frequent)
- SLC35A1: SLC35A1-congenital disorder of glycosylation (OMIM:603585)
- SLC29A3: Dysosteosclerosis (ORPHA:1782, very frequent)
- RREB1: 22q11.2 deletion syndrome (ORPHA:567, occasional)
- ABCA2: intellectual developmental disorder with poor growth and with or without seizures or ataxia (OMIM:618808)
- ERCC2: Xeroderma pigmentosum-Cockayne syndrome complex (ORPHA:220295, very frequent); trichothiodystrophy 1, photosensitive (OMIM:601675); Xeroderma pigmentosum (ORPHA:910, very frequent); 1 more
- RECQL4: Baller-Gerold syndrome (OMIM:218600); Rothmund-Thomson syndrome type 2 (OMIM:268400, 13/41); RAPADILINO syndrome (ORPHA:3021); 1 more
- AHCY: hypermethioninemia with deficiency of S-adenosylhomocysteine hydrolase (OMIM:613752)
- AQP2: diabetes insipidus, nephrogenic, autosomal (OMIM:125800)
- NRAS: Noonan syndrome (ORPHA:648, occasional); linear nevus sebaceous syndrome (OMIM:163200); Linear nevus sebaceus syndrome (ORPHA:2612, very frequent)
- SNHG14: Prader-Willi syndrome (OMIM:176270, 12/12)
- LYRM7: mitochondrial complex III deficiency nuclear type 8 (OMIM:615838, 7/7)
- RUSC2: intellectual developmental disorder, autosomal recessive 61 (OMIM:617773, 3/3)
- TAT: Tyrosinemia type 2 (ORPHA:28378, very frequent); tyrosinemia type II (OMIM:276600)
- NUP62: familial infantile bilateral striatal necrosis (OMIM:271930)
- B3GALNT2: muscular dystrophy-dystroglycanopathy (congenital with brain and eye anomalies), type a, 11 (OMIM:615181, 7/7); Walker-Warburg syndrome (ORPHA:899, very frequent)
- TUBB4A: leukodystrophy, hypomyelinating, 6 (OMIM:612438)
- SF3B2: craniofacial microsomia 1 (OMIM:164210)
- PURA: PURA-related severe neonatal hypotonia-seizures-encephalopathy syndrome due to a point mutation (OMIM:616158)
- ROGDI: amelocerebrohypohidrotic syndrome (OMIM:226750)
- KCNA2: Non-specific early-onset epileptic encephalopathy (ORPHA:442835, frequent); developmental and epileptic encephalopathy, 32 (OMIM:616366)
- ALDH4A1: hyperprolinemia type 2 (OMIM:239510); Hyperprolinemia type 2 (ORPHA:79101, very frequent)
- SLC25A22: Early infantile developmental and epileptic encephalopathy (ORPHA:1934, very frequent)
- TCTN3: Joubert syndrome 18 (OMIM:614815); Orofaciodigital syndrome type 4 (ORPHA:2753, very frequent); Orofaciodigital syndrome type 6 (ORPHA:2754, frequent); 1 more
- FOXI1: Pendred syndrome (OMIM:274600); Pendred syndrome (ORPHA:705, occasional)
- CREBBP: Menke-Hennekam syndrome 1 (OMIM:618332, 19/24); Rubinstein-Taybi syndrome due to 16p13.3 microdeletion (ORPHA:353281, very frequent); Rubinstein-Taybi syndrome due to CREBBP mutations (ORPHA:353277, very frequent); 2 more
- COQ8A: autosomal recessive ataxia due to ubiquinone deficiency (OMIM:612016, occasional)
- PIGQ: Early infantile developmental and epileptic encephalopathy (ORPHA:1934, very frequent)
- LHX1: 17q12 microdeletion syndrome (ORPHA:261265, occasional)
- KIF15: 21q22.11q22.12 microdeletion syndrome (ORPHA:261323, frequent)
- CHMP1A: pontocerebellar hypoplasia type 8 (OMIM:614961)
- WDR73: CAMOS syndrome (ORPHA:83472, very frequent); Galloway-Mowat syndrome 1 (OMIM:251300, 15/15)
- ZNF668 (zinc finger protein 668): neurodevelopmental disorder with poor growth, large ears, and dysmorphic facies (OMIM:620194, 2/2)
- NSD2: Rauch-Steindl syndrome (OMIM:619695, 4/4)
- FOXP2: 7q31 microdeletion syndrome (ORPHA:251061, occasional)
- THUMPD1: neurodevelopmental disorder with speech delay and variable ocular anomalies (OMIM:619989, 12/12)
- CEP120 (centrosomal protein 120): Joubert syndrome with ocular anomaly (ORPHA:220493, very frequent); Isolated Joubert syndrome (ORPHA:475, very frequent)
- ORC1 (origin recognition complex subunit 1): Ear-patella-short stature syndrome (ORPHA:2554, occasional)
- H4C11: Tessadori-van Haaften neurodevelopmental syndrome 2 (OMIM:619759, 1/1)
- SPG11 (SPG11 vesicle trafficking associated, spatacsin): hereditary spastic paraplegia 11 (OMIM:604360, 15/22); Charcot-Marie-Tooth disease axonal type 2X (OMIM:616668, 3/29)
- YARS2: Mitochondrial myopathy and sideroblastic anemia (ORPHA:2598, frequent)
- SPTAN1: spastic paraplegia 91, autosomal dominant, with or without cerebellar ataxia (OMIM:620538, 5/28); DEVELOPMENTAL DELAY WITH OR WITHOUT EPILEPSY (OMIM:620540, 15/20)
- SNRPB: Cerebrocostomandibular syndrome (ORPHA:1393, frequent); cerebrocostomandibular syndrome (OMIM:117650, 3/15)
- OTX2: Septo-optic dysplasia spectrum (ORPHA:3157, occasional); Leber congenital amaurosis (ORPHA:65, occasional)
- CRLF1: Cold-induced sweating syndrome 1 (OMIM:272430, occasional)
- FRMD5: neurodevelopmental disorder with eye movement abnormalities and ataxia (OMIM:620094, 7/7)
- RRAS2: Noonan syndrome (ORPHA:648, occasional)
- FAAP100 (FA core complex associated protein 100): Fanconi anemia (ORPHA:84, frequent)
- KDM5C: intellectual developmental disorder, X-linked, syndromic, Claes-Jensen type (OMIM:300534, 25/26)
- NEUROD2: Early infantile developmental and epileptic encephalopathy (ORPHA:1934, very frequent)
- PTDSS1: Lenz-Majewski hyperostotic dwarfism (OMIM:151050, 5/5); Lenz-Majewski hyperostotic dysplasia (ORPHA:2658, very frequent)
- COA8: mitochondrial complex IV deficiency, nuclear type 17 (OMIM:619061, 3/6); Non-progressive predominantly posterior cavitating leukoencephalopathy with peripheral neuropathy (ORPHA:436271, frequent)
- SLC2A1: encephalopathy due to GLUT1 deficiency (OMIM:606777, 3/3); Epilepsy with myoclonic-atonic seizures (ORPHA:1942, frequent); Hereditary cryohydrocytosis with reduced stomatin (ORPHA:168577, frequent); 6 more
- SLC1A4 (solute carrier family 1 member 4): Spastic tetraplegia-thin corpus callosum-progressive postnatal microcephaly syndrome (ORPHA:447997, very frequent); spastic tetraplegia-thin corpus callosum-progressive postnatal microcephaly syndrome (OMIM:616657)
- TCIRG1: Dysosteosclerosis (ORPHA:1782, very frequent)
- ACTB: Developmental malformations-deafness-dystonia syndrome (ORPHA:79107, very frequent); Baraitser-Winter syndrome 1 (OMIM:243310); Baraitser-Winter cerebrofrontofacial syndrome (ORPHA:2995, very frequent)
- TUBG1: 15q11.2 microdeletion syndrome (ORPHA:261183, frequent)
- GLYCTK: D-glyceric aciduria (ORPHA:941, frequent); D-glyceric aciduria (OMIM:220120)
- ABHD5: Dorfman-Chanarin disease (OMIM:275630)
- SCUBE3: short stature, facial dysmorphism, and skeletal anomalies with or without cardiac anomalies 2 (OMIM:619184, 1/15)
- SCO1: mitochondrial complex IV deficiency, nuclear type 1 (OMIM:220110)
- LHX3: non-acquired combined pituitary hormone deficiency with spine abnormalities (OMIM:221750)
- GRIK2: neurodevelopmental disorder with impaired language and ataxia and with or without seizures (OMIM:619580, 8/8); intellectual developmental disorder, autosomal recessive 6 (OMIM:611092, 7/8)
- TLK2: intellectual developmental disorder, autosomal dominant 57 (OMIM:618050, 2/2)
- BUD13: achalasia-progeroid syndrome (OMIM:621123, 3/5)
- DYNC1H1 (dynein cytoplasmic 1 heavy chain 1): cortical dysplasia, complex, with other brain malformations 13 (OMIM:614563, 6/11)
- UPB1: Beta-ureidopropionase deficiency (ORPHA:65287, frequent); beta-ureidopropionase deficiency (OMIM:613161, 1/4)
- GLI2: Septopreoptic holoprosencephaly (ORPHA:280195, frequent); Semilobar holoprosencephaly (ORPHA:220386, frequent); Microform holoprosencephaly (ORPHA:280200, frequent); 3 more
- ADAT3: intellectual disability-strabismus syndrome (OMIM:615286, 24/24); Intellectual disability-strabismus syndrome (ORPHA:363528, very frequent)
- KCNQ3: Juvenile myoclonic epilepsy (ORPHA:307)
- ALG11: ALG11-CDG (ORPHA:280071, very frequent)
- CBL: Noonan syndrome (ORPHA:648, occasional)
- SLC12A5 (solute carrier family 12 member 5): developmental and epileptic encephalopathy, 34 (OMIM:616645)
- TULP1: Leber congenital amaurosis (ORPHA:65, occasional)
- DVL1: autosomal dominant Robinow syndrome 1 (OMIM:180700); Autosomal dominant Robinow syndrome (ORPHA:3107, occasional)
- CPLANE1: Orofaciodigital syndrome type 6 (ORPHA:2754, frequent); orofaciodigital syndrome type 6 (OMIM:277170); Isolated Joubert syndrome (ORPHA:475, very frequent)
